Organism: Homo sapiens
Source: Harmonizome dataset COSMIC Cell Line Gene Mutation Profiles
Set type: cell line
Association: gene-cell line associations by mutation of gene in cell line
Measurement: gene mutation by data aggregation

Genes (489):
AASDH, ABCB4, ABCC12, ACTRT1, ADAMTS3, ADAMTS5, ADAMTSL2, ADCY10, ADGRE4P, ADPRS, AFAP1, AFF4, AFG2A, AKAP9, ALDH6A1, ALG1, ANK1, ANK3, ANKMY1, ANO4, ANO5, ANO6, APOL3, ARAP2, ARFGEF2,
ARHGAP20, ARHGAP28, ARHGAP32, ARHGEF25, ARMCX5, ASNSD1, ATAD3B, ATE1, ATP11C, ATP1A1, ATP2A3, ATP7A, ATP8B4, ATPAF2, BLTP3A, BMAL2, BMP8B, BRAF, C7, C8B, CACNA1F, CACNA1S, CALCR, CAMK1, CAMK4,
CARD11, CARD6, CARMIL1, CBX2, CCDC14, CCDC150, CCHCR1, CD320, CDH10, CDH12, CELA2B, CENPF, CEP250, CETP, CFAP45, CFAP65, CFI, CHAF1A, CHST8, CLCN4, CMAHP, CNGB1, CNTRL, COL1A2, COL3A1,
COL4A4, COL5A1, COL6A2, COL7A1, CORO2A, CREB3L1, CREBBP, CREBZF, CRLF3, CROCC, CRYBG2, CSF3R, CSMD1, CSTF2, CTNND2, CUBN, CUZD1, CYP7B1, DAB1, DCHS2, DCP1A, DDX12P, DDX55, DENND5A, DEPDC1,
DEPDC5, DGCR6L, DLC1, DLGAP2, DMBT1, DNAAF1, DNAH17, DNAH5, DNAH8, DNAH9, DOCK3, DPY19L2, DSG4, DSP, E2F8, ECD, EDAR, EEF2KMT, EFCAB9, EIF4ENIF1, ENPEP, EPPK1, ERCC2, ERMP1, ESX1,
EXOG, EXTL3, FAM120B, FAM13C, FAM47C, FAT1, FAT3, FAT4, FBLN7, FBXW4, FCGBP, FER1L5, FHAD1, FKBP9, FLJ45831, FOXA2, FOXD4L1, FOXS1, FPR2, FRG2C, FST, FUS, FUT3, GABRA1, GABRB1,
GABRB2, GABRD, GAREM2, GCSAM, GDA, GDF2, GDPD3, GEMIN4, GGT6, GH2, GHRL, GJB6, GLCCI1, GLT1D1, GNAS, GOLGA4, GPATCH8, GPD2, GPR156, GRB14, GRIA1, GRIN2A, GSS, HCN2, HDAC6,
HEPHL1, HERC2, HIVEP1, HLA-C, HMX2, HPS5, HRH1, HSD17B12, HSPG2, HTR2C, HTRA1, HUWE1, HYDIN, IARS2, IDE, IGF2R, IGFL1, IL31RA, IL36R, IPO8, IQSEC1, ITGA3, ITGA4, JAG1, KCNA1,
KCNB2, KCNC2, KCNJ11, KCNK16, KDM6B, KDR, KIF17, KIF18B, KIF19, KIF21B, KIF6, KLF15, KLHL2, KMT2C, KMT2E, KPNA1, KPNA2, KRT5, KYAT1, L3MBTL1, LAMA2, LAMA5, LEMD3, LGALS13, LIN54,
LMO4, LMO7, LONP1, LRFN3, LRP1B, LRP5, LRRC28, LRRC66, LRRFIP2, LRTM1, LYST, MACF1, MAD2L2, MAGEC1, MAOB, MAP3K19, MARCHF1, MARVELD3, MASP1, MCM5, MCTP1, MDH1, MECP2, MGAM, MIA2,
MICA, MOV10L1, MRE11, MRGPRX2, MROH2B, MRPL35, MRPL40, MRPS5, MST1R, MUC12, MUC16, MUC20, MUC5AC, MUC5B, MUS81, MYH1, MYH15, MYH4, MYL5, MYO1G, MYO3B, MYO9B, MYPOP, NAV2, NCK2,
NDUFS1, NEBL, NEDD8, NEK7, NES, NFKB2, NKD2, NKTR, NKX3-1, NLRP3, NLRP4, NLRP5, NNMT, NOBOX, NOS3, NOTCH4, NPC1L1, NRAP, NRG1, NSD1, NUP98, NXNL1, OAS2, OGFOD1, OGG1,
OLFML2A, OPN4, OR14J1, OR2J2, OR2M2, OR4Q3, OR51B5, OR52E2, OR7G3, OSGEPL1, OTOG, PAK3, PAK6, PAPPA2, PCDH11X, PCDH18, PCDHB15, PCDHB8, PCDHGA12, PCDHGA7, PCDHGB2, PCDHGB3, PCNT, PDE11A, PDE1C,
PDE2A, PDE8B, PDZD2, PEG3, PGM1, PHC2, PHKA1, PHLDB2, PHRF1, PIEZO2, PIWIL2, PKHD1, PKHD1L1, PLVAP, PNPLA1, POLB, POLQ, POLR2F, POTEG, PPM1J, PPP1R1B, PPP2R1B, PRAMEF20, PRDM16, PRDM9,
PRKDC, PRR14L, PTGER3, PTP4A1, PTPRB, PTPRD, PTPRU, PTPRZ1, PUS1, R3HDM2, RAF1, RALGAPA2, RAPH1, RASGRF2, RASSF5, RBBP6, RBFOX1, RBM20, RBP7, RELN, RIMS2, RNF148, RNF186, RPL10A, RSAD2,
RYR1, RYR2, SACM1L, SAMSN1, SASS6, SCAF8, SCN10A, SELP, SEMA3A, SETD6, SHANK2, SHARPIN, SHB, SIGLEC10, SIGLEC12, SIRT5, SLAMF1, SLC12A7, SLC14A1, SLC1A3, SLC22A9, SLC23A2, SLC25A46, SLC26A4, SLC27A6,
SLC30A2, SLC44A5, SLC6A16, SLC6A3, SLC7A13, SLC8A3, SLF1, SOCS5, SORCS3, SPTB, SRBD1, SRCAP, SRPK1, SSC5D, ST18, SULT1A2, SYCP2, SYNE1, SYNE2, SYNPO2, SYT10, SYT16, SZT2, TAC3, TAS2R39,
TAS2R9, TATDN1, TBX18, TCEAL8, TCL1A, TCP11L1, TERF2IP, TFEC, THBS4, THEMIS, THSD7B, THUMPD2, TIAM2, TIGD7, TMEM131L, TMEM161A, TMEM182, TMEM184A, TMPO, TMPRSS11E, TMPRSS9, TMTC3, TNS1, TNXB, TOP2A,
TRMT6, TRPM5, TTC6, TTC7A, TTN, UBR1, UFL1, UFM1, UGGT1, UNC13B, UNC80, USP26, UTS2R, VPS36, VPS53, VPS54, VSIG10, WAS, WDR72, WFS1, WNT4, XAB2, XXYLT1, XYLT1, YWHAH,
ZBTB22, ZDHHC15, ZFHX4, ZFP2, ZFPM2, ZIM2, ZNF12, ZNF189, ZNF221, ZNF311, ZNF516, ZNF536, ZNF646, ZRSR2P1

Set: WM35
Human melanoma cell line, derived from the primary radial growth phase tumor site. (BRENDA Tissue and Enzyme Source Ontology, BTO_0003475)
